Organism: Homo sapiens
Source: Enrichr library Jensen COMPARTMENTS
Set type: proteins located in a subcellular compartment
Resource: http://compartments.jensenlab.org/

Genes (71):
AGT, CD302, CLMP, CTIF, DAZL, DCP2, DCPS, DDX23, DDX4, DKC1, DND1, DROSHA, EIF4A3, EIF4E, EIF4G1, EXOSC10, HFM1, HNRNPF, HNRNPH1, HNRNPH2, KLF2, KPNA1, KPNA2, KPNA3, LUC7L,
MBD5, MIF4GD, MMUT, MX1, NCBP1, NCBP2, NCBP3, NME1-NME2, NONO, NOP58, OCA2, PABPC1, PABPN1, PARN, PCF11, PCYT1A, PHAX, PIWIL1, PRPF31, RN7SK, RNPS1, SALL4, SELENOH, SETD2, SLBP,
SLC9A6, SLC9A7, SNRNP200, SNRNP70, SNRPA1, SRRM1, SRRT, SRSF6, TYR, UPF1, UPF2, UPF3A, UPF3B, VTRNA1, XPO1, ZNF436, ZNF44, ZNF501, ZNF569, ZNF629, ZNF763

Gene set: Nuclear cap binding complex
